Pathway: Pyrimidine salvage
Species: Rattus norvegicus
Database: Reactome, Enrichment Map gene sets
Identifier: 10183937
Note: members projected from human orthologs

Genes (11):
AC112350.1, Cda, Dck, Pudp, Tk2, Tymp, Uck1, Uck2, Uckl1, Upp1, Upp2
